Set: Olivopontocerebellar atrophy
Species: Homo sapiens
Database: Enrichr library Rare Diseases AutoRIF Gene Lists
Set type: genes associated with a disease
Resource: https://amp.pharm.mssm.edu/geneshot/

Genes (127):
- PRKN (parkin RBR E3 ubiquitin protein ligase)
- TF (transferrin)
- POMC (proopiomelanocortin)
- VHL (von Hippel-Lindau tumor suppressor)
- CRH (corticotropin releasing hormone)
- SLC6A4 (solute carrier family 6 member 4)
- DMD (dystrophin)
- RAB3A (RAB3A, member RAS oncogene family)
- SEPSECS (Sep (O-phosphoserine) tRNA:Sec (selenocysteine) tRNA synthase)
- TERT (telomerase reverse transcriptase)
- GAA (alpha glucosidase)
- CFP (complement factor properdin)
- TCF3 (transcription factor 3)
- PGP (phosphoglycolate phosphatase)
- MAP2 (microtubule associated protein 2)
- CD68 (CD68 molecule)
- POU5F1 (POU class 5 homeobox 1)
- CDK5 (cyclin dependent kinase 5)
- TRH (thyrotropin releasing hormone)
- COQ2 (coenzyme Q2, polyprenyltransferase)
- STRN (striatin)
- MAOB (monoamine oxidase B)
- GPT (glutamic--pyruvic transaminase)
- TPO (thyroid peroxidase)
- CD4 (CD4 molecule)
- FASLG (Fas ligand)
- STRADA (STE20 related adaptor alpha)
- TSEN34 (tRNA splicing endonuclease subunit 34)
- ATP2B3 (ATPase plasma membrane Ca2+ transporting 3)
- ABR (ABR activator of RhoGEF and GTPase)
- ADRB1 (adrenoceptor beta 1)
- IGF1 (insulin like growth factor 1)
- AVP (arginine vasopressin)
- ATXN1 (ataxin 1)
- BAX (BCL2 associated X, apoptosis regulator)
- OTX2 (orthodenticle homeobox 2)
- NUBPL (NUBP iron-sulfur cluster assembly factor, mitochondrial)
- SCO1 (synthesis of cytochrome C oxidase 1)
- CCL3 (C-C motif chemokine ligand 3)
- EXOSC8 (exosome component 8)
- VRK1 (VRK serine/threonine kinase 1)
- VCP (valosin containing protein)
- FAS (Fas cell surface death receptor)
- PLP1 (proteolipid protein 1)
- CX3CL1 (C-X3-C motif chemokine ligand 1)
- SLC25A46 (solute carrier family 25 member 46)
- GAN (gigaxonin)
- NOP56 (NOP56 ribonucleoprotein)
- SLC17A5 (solute carrier family 17 member 5)
- CIT (citron rho-interacting serine/threonine kinase)
- DROSHA (drosha ribonuclease III)
- GFAP (glial fibrillary acidic protein)
- IGF1R (insulin like growth factor 1 receptor)
- AMPD2 (adenosine monophosphate deaminase 2)
- SLC1A1 (solute carrier family 1 member 1)
- EN1 (engrailed homeobox 1)
- CEACAM5 (CEA cell adhesion molecule 5)
- SLC1A3 (solute carrier family 1 member 3)
- MSR1 (macrophage scavenger receptor 1)
- ATXN7 (ataxin 7)
- BAD (BCL2 associated agonist of cell death)
- ADRB2 (adrenoceptor beta 2)
- KIN (Kin17 DNA and RNA binding protein)
- MPO (myeloperoxidase)
- SLC1A2 (solute carrier family 1 member 2)
- ECD (ecdysoneless cell cycle regulator)
- DBI (diazepam binding inhibitor, acyl-CoA binding protein)
- POLE (DNA polymerase epsilon, catalytic subunit)
- TSEN2 (tRNA splicing endonuclease subunit 2)
- GRID2 (glutamate ionotropic receptor delta type subunit 2)
- ERG (ETS transcription factor ERG)
- CX3CR1 (C-X3-C motif chemokine receptor 1)
- GLO1 (glyoxalase I)
- MASP1 (MBL associated serine protease 1)
- DDC (dopa decarboxylase)
- CCL5 (C-C motif chemokine ligand 5)
- PMM2 (phosphomannomutase 2)
- SCD (stearoyl-CoA desaturase)
- AIF1 (allograft inflammatory factor 1)
- RABEP1 (rabaptin, RAB GTPase binding effector protein 1)
- FMR1 (fragile X messenger ribonucleoprotein 1)
- ANG (angiogenin)
- SNAP25 (synaptosome associated protein 25)
- APC (APC regulator of Wnt signaling pathway)
- PTGDR2 (prostaglandin D2 receptor 2)
- RAN (RAN, member RAS oncogene family)
- SQSTM1 (sequestosome 1)
- RBFOX1 (RNA binding fox-1 homolog 1)
- ADRA2A (adrenoceptor alpha 2A)
- EXOSC3 (exosome component 3)
- PDC (phosducin)
- SMN1 (survival of motor neuron 1, telomeric)
- NGF (nerve growth factor)
- TG (thyroglobulin)
- MBP (myelin basic protein)
- MAPT (microtubule associated protein tau)
- DNMT1 (DNA methyltransferase 1)
- C6 (complement C6)
- ARG1 (arginase 1)
- LRRK2 (leucine rich repeat kinase 2)
- DDX39A (DExD-box helicase 39A)
- CYP2D6 (cytochrome P450 family 2 subfamily D member 6 (gene/pseudogene))
- ABCD1 (ATP binding cassette subfamily D member 1)
- FGF8 (fibroblast growth factor 8)
- KLF4 (KLF transcription factor 4)
- CA2 (carbonic anhydrase 2)
- EN2 (engrailed homeobox 2)
- CASP3 (caspase 3)
- CHAT (choline O-acetyltransferase)
- APOE (apolipoprotein E)
- VLDLR (very low density lipoprotein receptor)
- SPTAN1 (spectrin alpha, non-erythrocytic 1)
- PTER (phosphotriesterase related)
- ITPR1 (inositol 1,4,5-trisphosphate receptor type 1)
- SNCA (synuclein alpha)
- SLC18A2 (solute carrier family 18 member A2)
- RARS2 (arginyl-tRNA synthetase 2, mitochondrial)
- NOX4 (NADPH oxidase 4)
- SLC1A6 (solute carrier family 1 member 6)
- SOX2 (SRY-box transcription factor 2)
- FAP (fibroblast activation protein alpha)
- CA1 (carbonic anhydrase 1)
- CACNA1A (calcium voltage-gated channel subunit alpha1 A)
- CASK (calcium/calmodulin dependent serine protein kinase)
- MYC (MYC proto-oncogene, bHLH transcription factor)
- MAOA (monoamine oxidase A)
- TSEN54 (tRNA splicing endonuclease subunit 54)
